GO term: mitochondrial protein processing
Species: Danio rerio
Database: Gene Ontology annotations
Description: The peptide cleavage of mitochondrial proteins, including cleavage contributing to their import.
Identifier: GO:0034982
Parent terms: is a protein processing
Aspect: biological process
Evidence codes: IBA biological aspect of ancestor; IEA electronic annotation; ISS sequence or structural similarity

Genes annotated directly (6):
- afg3l1 (AFG3-like AAA ATPase 1): involved in, IBA; IEA
- atp23 (ATP23 metallopeptidase and ATP synthase assembly factor homolog): involved in, IBA
- oma1 (OMA1 zinc metallopeptidase): involved in, ISS
- spg7 (SPG7 matrix AAA peptidase subunit, paraplegin): involved in, IBA
- yme1l1a (YME1-like 1a): involved in, IEA
- yme1l1b (YME1-like 1b): involved in, IEA
